Organism: Drosophila melanogaster
Source: Gene Ontology annotations
Aspect: cellular component
Evidence codes: IBA biological aspect of ancestor; IEA electronic annotation; IPI physical interaction; ISS sequence or structural similarity; NAS non-traceable author statement

Genes annotated directly (10):
- Syn1 (Syntrophin-like 1): part of, NAS PMID:19899002; IBA
- Scgalpha (Sarcoglycan alpha): part of, NAS PMID:19899002
- Scgbeta (Sarcoglycan beta): part of, NAS PMID:19899002
- Scgdelta (Sarcoglycan delta): part of, NAS PMID:19899002
- CG1806 (uncharacterized protein): part of, IEA
- Dg (Dystroglycan): part of, IPI with Dys PMID:17355978; NAS PMID:19899002; IEA
- Dys (Dystrophin): part of, NAS PMID:11018515; IPI with Dg PMID:17355978; NAS PMID:19899002; IEA
- Syn2 (Syntrophin-like 2): part of, NAS PMID:19899002; IBA
- Dyb (Dystrobrevin): part of, NAS PMID:11018515; NAS PMID:19899002; ISS; IEA
- dah (discontinuous actin hexagon): part of, IEA

GO term: dystrophin-associated glycoprotein complex
A multiprotein complex that forms a strong mechanical link between the cytoskeleton and extracellular matrix; typical of, but not confined to, muscle cells. The complex is composed of transmembrane, cytoplasmic, and extracellular proteins, including dystrophin, sarcoglycans, dystroglycan, dystrobrevins, syntrophins, sarcospan, caveolin-3, and NO synthase.
Identifier: GO:0016010
Synonyms: DGC; dystrophin glycoprotein complex
Parent terms: is a glycoprotein complex; is a plasma membrane protein complex
Child terms with annotated genes: dystroglycan complex (4); syntrophin complex (2)
